# GO0045333 cellular respiration

Organism: Homo sapiens
Source: miEAA, miRWalk GO mature

microRNAs (23):
- hsa-let-7b-5p
- hsa-let-7e-5p
- hsa-miR-1-3p
- hsa-miR-10a-5p
- hsa-miR-130b-3p
- hsa-miR-148a-3p
- hsa-miR-155-5p
- hsa-miR-15b-5p
- hsa-miR-16-5p
- hsa-miR-186-5p
- hsa-miR-19b-3p
- hsa-miR-221-3p
- hsa-miR-23a-3p
- hsa-miR-320c
- hsa-miR-324-5p
- hsa-miR-335-5p
- hsa-miR-361-5p
- hsa-miR-378a-5p
- hsa-miR-421
- hsa-miR-425-3p
- hsa-miR-615-3p
- hsa-miR-93-3p
- hsa-miR-98-5p
